Gene list: MP_ABNORMAL_BILAMINAR_EMBRYONIC_DISK_MORPHOLOGY
Species: Mus musculus
Database: MSigDB 2026.2.Mm, Mammalian Phenotype Ontology
Description: any structural anomaly of the flattened, almost circular bilaminar plate of cells formed when the inner cell mass (aka embryoblast) forms two epithelial layers, each of a distinct lineage, separated by an extracellular basement membrane: the external (dorsal) layer is called the epiblast and the internal (ventral) layer is called the hypoblast (aka primitive endoderm); together, they compose the bilaminar embryonic disc
Exact source: MP:0012103

Members (96):
Taf13, Cyc1, Mrpl22, Gm20517, Mga, Pik3c3, Fdxr, Taf10, Usp39, Mrpl3, Gtf2i, Atad3a, Cxxc1, Fgfr1, Serpinb5, Acvr1b, Dido1, Rangap1, Ube2m, Ecsit, Foxa2, Wee1, Apex1, Znhit2, Prickle1,
Dctn6, Fktn, L3mbtl2, Exosc1, Smad1, Sox2, Pofut2, Med28, Txnrd1, Nanog, Mrpl44, Mrps22, Bptf, Rbm14, Trim59, Fgf8, Rybp, Bmpr2, Sall4, Borcs6, Fermt2, Rad51, Mcrs1, Zwint, Exosc2,
Gdf11, Ctnnb1, Eif4e, Dab2, Kif16b, Fgfr2, Bmpr1a, Apc, Uba3, Hif1a, Wnt3, Zc3h4, Rbbp4, Prkci, Tfap2c, Atp2b1, Ugdh, Adamts9, Chd1, Ilk, Znhit1, Htt, Rab6a, Lamc1, Cops3,
Hnf1b, Mrps18c, Prim1, Smad2, Cdc42, Mesd, Gata6, Smad4, Kansl3, Dpy30, Tpt1, Rac1, Foxd3, Elof1, Nbn, Lin9, Zic3, Rnf2, Crb2, Acvr1, Taf5
